Organism: Saccharomyces cerevisiae S288C
Source: Gene Ontology annotations
Aspect: biological process
Evidence codes: IMP mutant phenotype

Genes annotated directly (3):
- SWD3 (Swd3p): involved in, IMP PMID:23246437
- SET1 (histone methyltransferase SET1): involved in, IMP PMID:23246437
- SPP1 (Spp1p): involved in, IMP PMID:23246437

Further genes annotated to more specific terms (6):
- CDC7 (serine/threonine protein kinase CDC7)
- MCM21 (Mcm21p)
- SLX4 (Slx4p)
- SMC2 (condensin subunit SMC2)
- YCG1 (condensin subunit YCG1)
- YCS4 (condensin subunit YCS4)

GO term: regulation of meiotic DNA double-strand break formation
Any process that modulates the frequency, rate or extent of meiotic DNA double-strand break formation.
Identifier: GO:1903341
Parent terms: is a regulation of cell cycle process; is a regulation of DNA metabolic process; is a regulation of reproductive process
Regulates: regulates meiotic DNA double-strand break formation
Child terms with annotated genes: negative regulation of meiotic DNA double-strand break formation (4); positive regulation of meiotic DNA double-strand break formation (1); regulation of meiotic DNA double-strand break formation involved in reciprocal meiotic recombination (3)
